microRNA set: 22221297
Species: Arabidopsis thaliana
Database: miEAA, miRBase Pubmed precursor

microRNAs (11):
- ath-MIR173
- ath-MIR4245
- ath-MIR5014b
- ath-MIR5595a
- ath-MIR5654
- ath-MIR5995b
- ath-MIR5996
- ath-MIR5997
- ath-MIR5998a
- ath-MIR5998b
- ath-MIR5999
